protein ufmylation (GO:0071569)
Homo sapiens, miEAA, GO Annotations indirect mature

microRNAs (81):
- hsa-miR-1285-3p
- hsa-miR-1288-5p
- hsa-miR-129-5p
- hsa-miR-1298-3p
- hsa-miR-1343-3p
- hsa-miR-155-5p
- hsa-miR-16-5p
- hsa-miR-192-5p
- hsa-miR-203a-3p
- hsa-miR-208a-5p
- hsa-miR-208b-5p
- hsa-miR-215-5p
- hsa-miR-221-5p
- hsa-miR-2355-5p
- hsa-miR-26b-5p
- hsa-miR-27a-5p
- hsa-miR-27b-5p
- hsa-miR-3074-5p
- hsa-miR-30a-5p
- hsa-miR-3124-3p
- hsa-miR-3187-5p
- hsa-miR-335-3p
- hsa-miR-339-5p
- hsa-miR-3660
- hsa-miR-3663-5p
- hsa-miR-378a-5p
- hsa-miR-378g
- hsa-miR-382-5p
- hsa-miR-3942-3p
- hsa-miR-4256
- hsa-miR-4421
- hsa-miR-4424
- hsa-miR-4486
- hsa-miR-4526
- hsa-miR-4691-5p
- hsa-miR-4762-3p
- hsa-miR-487b-3p
- hsa-miR-495-5p
- hsa-miR-5100
- hsa-miR-5189-5p
- hsa-miR-548ac
- hsa-miR-548ae-3p
- hsa-miR-548ah-3p
- hsa-miR-548aj-3p
- hsa-miR-548am-3p
- hsa-miR-548aq-3p
- hsa-miR-548bb-3p
- hsa-miR-548d-3p
- hsa-miR-548h-3p
- hsa-miR-548j-3p
- hsa-miR-548x-3p
- hsa-miR-548z
- hsa-miR-5582-3p
- hsa-miR-5696
- hsa-miR-5699-3p
- hsa-miR-579-3p
- hsa-miR-593-3p
- hsa-miR-595
- hsa-miR-612
- hsa-miR-6131
- hsa-miR-664b-3p
- hsa-miR-6719-3p
- hsa-miR-6728-3p
- hsa-miR-6730-3p
- hsa-miR-6749-3p
- hsa-miR-6756-3p
- hsa-miR-6783-3p
- hsa-miR-6790-3p
- hsa-miR-6792-3p
- hsa-miR-6818-3p
- hsa-miR-6821-3p
- hsa-miR-6843-3p
- hsa-miR-6848-3p
- hsa-miR-6860
- hsa-miR-6895-3p
- hsa-miR-7113-3p
- hsa-miR-7152-5p
- hsa-miR-744-3p
- hsa-miR-744-5p
- hsa-miR-8073
- hsa-miR-92a-3p
